Organism: Caenorhabditis elegans
Source: WormEnrichr library Gene Interaction Hubs BioGRID 2018
Set type: interaction partners of the named gene

Genes (10):
bar-1, daf-2, egl-15, glp-1, let-23, let-60, let-756, sem-5, sma-6, sos-1

Set: zyg-9
